Organism: Homo sapiens
Source: Harmonizome dataset Pathway Commons Protein-Protein Interactions
Set type: interacting protein
Association: protein-protein associations from low-throughput or high-throughput protein-protein interaction data
Measurement: association by data aggregation

Genes (1):
EPM2AIP1

Gene set: EMP2
epithelial membrane protein 2. This gene encodes a tetraspan protein of the PMP22/EMP family. The encoded protein regulates cell membrane composition. It has been associated with various functions including endocytosis, cell signaling, cell proliferation, cell migration, cell adhesion, cell death, cholesterol homeostasis, urinary albumin excretion, and embryo implantation. It is known to negatively regulate caveolin-1, a scaffolding protein which is the main component of the caveolae plasma membrane invaginations found in most cell types. Through activation of PTK2 it positively regulates vascular endothelial growth factor A. It also modulates the function of specific integrin isomers in the plasma membrane. Up-regulation of this gene has been linked to cancer progression in multiple different tissues. Mutations in this gene have been associated with nephrotic syndrome type 10 (NPHS10). [provided by RefSeq, Mar 2015] (NCBI Entrez Gene Database, 2013)
Link: http://www.ncbi.nlm.nih.gov/gene/2013
